microRNA set: PNRC1
Species: Homo sapiens
Database: miEAA, NPInter mature

microRNAs (120):
hsa-miR-548x-3p hsa-miR-203a-3p hsa-miR-142-3p hsa-miR-7-2-3p hsa-miR-23b-3p hsa-miR-548a-3p hsa-miR-4322 hsa-miR-101-3p hsa-miR-548c-3p hsa-miR-548e-3p hsa-miR-374b-3p hsa-miR-567 hsa-miR-581 hsa-miR-23a-3p hsa-miR-19a-3p hsa-miR-2276-3p hsa-miR-410-3p hsa-miR-4307 hsa-miR-3666 hsa-miR-578 hsa-miR-301a-3p hsa-miR-196b-3p hsa-miR-506-3p hsa-miR-124-3p hsa-miR-548g-3p
hsa-miR-587 hsa-miR-4282 hsa-miR-625-3p hsa-miR-1207-3p hsa-miR-320a-3p hsa-miR-29c-3p hsa-miR-624-3p hsa-miR-454-3p hsa-miR-320b hsa-miR-875-3p hsa-miR-4465 hsa-miR-452-3p hsa-miR-4265 hsa-miR-466 hsa-miR-3129-5p hsa-miR-582-3p hsa-miR-513a-3p hsa-miR-517b-3p hsa-miR-1250-5p hsa-miR-26a-2-3p hsa-miR-5688 hsa-miR-301b-3p hsa-miR-1297 hsa-miR-660-5p hsa-miR-30d-3p
hsa-miR-3144-3p hsa-miR-297 hsa-miR-4264 hsa-miR-374a-3p hsa-miR-603 hsa-miR-381-3p hsa-miR-369-3p hsa-miR-520d-3p hsa-miR-222-3p hsa-miR-655-3p hsa-miR-320e hsa-miR-548o-3p hsa-miR-144-3p hsa-miR-106a-3p hsa-miR-1284 hsa-miR-3149 hsa-miR-548f-3p hsa-miR-136-3p hsa-miR-16-1-3p hsa-miR-19b-1-5p hsa-miR-29a-3p hsa-miR-1283 hsa-miR-1323 hsa-miR-526b-3p hsa-miR-199a-3p
hsa-miR-4295 hsa-miR-675-3p hsa-miR-3156-5p hsa-miR-412-3p hsa-miR-30a-3p hsa-miR-1244 hsa-miR-3201 hsa-miR-29b-2-5p hsa-miR-3148 hsa-miR-299-3p hsa-miR-548l hsa-miR-23c hsa-miR-2113 hsa-miR-514b-3p hsa-miR-320c hsa-miR-936 hsa-miR-568 hsa-miR-130b-3p hsa-miR-130a-3p hsa-miR-320d hsa-miR-216a-3p hsa-miR-4289 hsa-miR-340-3p hsa-miR-508-3p hsa-miR-455-3p
hsa-miR-300 hsa-miR-1911-3p hsa-miR-513c-5p hsa-miR-524-3p hsa-miR-26b-3p hsa-miR-2277-3p hsa-miR-4296 hsa-miR-335-3p hsa-miR-139-3p hsa-miR-3183 hsa-miR-496 hsa-miR-643 hsa-miR-100-5p hsa-miR-30e-3p hsa-miR-374c-5p hsa-miR-7-1-3p hsa-miR-495-3p hsa-miR-199b-3p hsa-miR-338-3p hsa-miR-3163
